VINCRISTINE SULFATE
Homo sapiens, DGIdb

Targets (19):
- ALK (ALK receptor tyrosine kinase): JAX-CKB
- GMNN (geminin DNA replication inhibitor): DTC
- HIF1A (hypoxia inducible factor 1 subunit alpha): DTC
- NR0B1 (nuclear receptor subfamily 0 group B member 1): DTC
- TUBA1A (tubulin alpha 1a): inhibitor; ChEMBL
- TUBA1B (tubulin alpha 1b): inhibitor; ChEMBL
- TUBA1C (tubulin alpha 1c): inhibitor; ChEMBL
- TUBA3C (tubulin alpha 3c): inhibitor; ChEMBL
- TUBA3E (tubulin alpha 3e): inhibitor; ChEMBL
- TUBA4A (tubulin alpha 4a): inhibitor; ChEMBL
- TUBB (tubulin beta class I): inhibitor; ChEMBL
- TUBB1 (tubulin beta 1 class VI): inhibitor; ChEMBL
- TUBB2A (tubulin beta 2A class IIa): inhibitor; ChEMBL
- TUBB2B (tubulin beta 2B class IIb): inhibitor; ChEMBL
- TUBB3 (tubulin beta 3 class III): inhibitor; ChEMBL
- TUBB4A (tubulin beta 4A class IVa): inhibitor; ChEMBL
- TUBB4B (tubulin beta 4B class IVb): inhibitor; ChEMBL
- TUBB6 (tubulin beta 6 class V): inhibitor; ChEMBL
- TUBB8 (tubulin beta 8 class VIII): inhibitor; ChEMBL
